Organism: Rattus norvegicus
Source: Alliance of Genome Resources disease annotations
Evidence codes: IEA electronic annotation

Associated genes (1):
- Col4a2 (collagen type IV alpha 2 chain): implicated via orthology, IEA based on COL4A2 (Hsa)

Disease: autosomal recessive brain small vessel disease 2B
A brain small vessel disease characterized by the onset of neurologic abnormalities in infancy or the first years of life, including global developmental delay, impaired intellectual development with poor or absent speech, seizures, and spastic quadriplegia that has material basis in homozygous or compound heterozygous mutation in the COL4A2 gene on chromosome 13q34.
Identifier: DOID:0061233
Synonyms: BSVD2B
Parent terms: is a autosomal recessive disease; is a brain small vessel disease
